maintenance of cell polarity (GO:0030011)
Mus musculus, miEAA, GO Annotations indirect mature

microRNAs (22):
- mmu-miR-1192
- mmu-miR-129-5p
- mmu-miR-155-5p
- mmu-miR-1931
- mmu-miR-205-5p
- mmu-miR-22-3p
- mmu-miR-26a-5p
- mmu-miR-30e-5p
- mmu-miR-329-3p
- mmu-miR-344-3p
- mmu-miR-362-3p
- mmu-miR-450b-5p
- mmu-miR-466f-3p
- mmu-miR-466m-3p
- mmu-miR-466o-3p
- mmu-miR-466q
- mmu-miR-467f
- mmu-miR-495-3p
- mmu-miR-669c-3p
- mmu-miR-669f-3p
- mmu-miR-709
- mmu-miR-883a-5p
